GO term: U2 snRNA binding
Species: Gallus gallus
Database: Gene Ontology annotations
Description: Binding to a U2 small nuclear RNA (U2 snRNA).
Identifier: GO:0030620
Parent terms: is a snRNA binding
Aspect: molecular function
Evidence codes: IBA biological aspect of ancestor; IEA electronic annotation

Genes annotated directly (4):
- COIL (coilin): enables, IBA
- SF3B3 (splicing factor 3b subunit 3): enables, IBA
- SNRPA1 (small nuclear ribonucleoprotein A'): enables, IEA; IBA
- TROVE2 (TROVE domain family member 2): enables, IEA
